regulation of pentose-phosphate shunt
Rattus norvegicus, Gene Ontology annotations

Any process that modulates the frequency, rate or extent of the pentose-phosphate shunt, the process in which glucose is oxidized, coupled to NADPH synthesis.

Identifier: GO:0043456
Synonyms: regulation of pentose phosphate pathway; regulation of pentose phosphate shunt; regulation of pentose-phosphate pathway
Parent terms: is a regulation of generation of precursor metabolites and energy; is a regulation of carbohydrate catabolic process; is a regulation of NADP metabolic process
Regulates: regulates pentose-phosphate shunt
Child terms with annotated genes: negative regulation of pentose-phosphate shunt (2); positive regulation of pentose-phosphate shunt (1)
Aspect: biological process
Evidence codes: IBA biological aspect of ancestor; IDA direct assay; IEA electronic annotation; ISO sequence orthology

Genes annotated directly (2):
- Hsd11b1 (hydroxysteroid 11-beta dehydrogenase 1): involved in, IDA PMID:16234247
- Tigar (TP53 induced glycolysis regulatory phosphatase): involved in, IBA; IEA; ISO

Further genes annotated to more specific terms (2):
- Tp53 (tumor protein p53)
- Aldob (aldolase, fructose-bisphosphate B)
